PMC4196925-pone.0109760.s005.xlsx-Supp Table 1 Genes In Immune mo-STAT4 Mod STAT4
Homo sapiens, Enrichr library Rummagene transcription factors

Study: PMC4196925
Set type: gene sets mined from supplementary tables of open-access papers
Resource: https://rummagene.com/

Genes (89):
- ST6GALNAC6 (ST6 N-acetylgalactosaminide alpha-2,6-sialyltransferase 6)
- RORA (RAR related orphan receptor A)
- MYBL1 (MYB proto-oncogene like 1)
- TXK (TXK tyrosine kinase)
- ITPRIPL1 (ITPRIP like 1)
- SUN2 (Sad1 and UNC84 domain containing 2)
- ZNF831 (zinc finger protein 831)
- TNIK (TRAF2 and NCK interacting kinase)
- CBLB (Cbl proto-oncogene B)
- GFI1 (growth factor independent 1 transcriptional repressor)
- TSEN54 (tRNA splicing endonuclease subunit 54)
- PRKCH (protein kinase C eta)
- SBK1 (SH3 domain binding kinase 1)
- PYHIN1 (pyrin and HIN domain family member 1)
- STK39 (serine/threonine kinase 39)
- TMEM181 (transmembrane protein 181)
- PLCXD2 (phosphatidylinositol specific phospholipase C X domain containing 2)
- CD96 (CD96 molecule)
- TBC1D31 (TBC1 domain family member 31)
- SLA2 (Src like adaptor 2)
- ZFYVE28 (zinc finger FYVE-type containing 28)
- KIF21A (kinesin family member 21A)
- CROT (carnitine O-octanoyltransferase)
- ADA (adenosine deaminase)
- CRY1 (cryptochrome circadian regulator 1)
- RASAL3 (RAS protein activator like 3)
- SLFN12L (schlafen family member 12 like)
- DENND2D (DENN domain containing 2D)
- TRIM17 (tripartite motif containing 17)
- DTX3 (deltex E3 ubiquitin ligase 3)
- SH2D2A (SH2 domain containing 2A)
- NFATC2 (nuclear factor of activated T cells 2)
- TOX (thymocyte selection associated high mobility group box)
- MNDA (myeloid cell nuclear differentiation antigen)
- CHPF (chondroitin polymerizing factor)
- TIMM29 (translocase of inner mitochondrial membrane 29)
- ARHGEF3 (Rho guanine nucleotide exchange factor 3)
- DHRS3 (dehydrogenase/reductase 3)
- METRN (meteorin, glial cell differentiation regulator)
- DLG3 (discs large MAGUK scaffold protein 3)
- SEMA4C (semaphorin 4C)
- ABCA3 (ATP binding cassette subfamily A member 3)
- CACNA2D2 (calcium voltage-gated channel auxiliary subunit alpha2delta 2)
- PTCH1 (patched 1)
- NCALD (neurocalcin delta)
- FKBP11 (FKBP prolyl isomerase 11)
- STAT4 (signal transducer and activator of transcription 4)
- CELSR2 (cadherin EGF LAG seven-pass G-type receptor 2)
- PTPN4 (protein tyrosine phosphatase non-receptor type 4)
- ZAP70 (zeta chain of T cell receptor associated protein kinase 70)
- MTERF2 (mitochondrial transcription termination factor 2)
- GZMM (granzyme M)
- AK1 (adenylate kinase 1)
- SAMD3 (sterile alpha motif domain containing 3)
- ZFPM1 (zinc finger protein, FOG family member 1)
- SYTL2 (synaptotagmin like 2)
- DENND4C (DENN domain containing 4C)
- SIGIRR (single Ig and TIR domain containing)
- ADGRL1 (adhesion G protein-coupled receptor L1)
- GIPR (gastric inhibitory polypeptide receptor)
- POGLUT3 (protein O-glucosyltransferase 3)
- PAXX (PAXX non-homologous end joining factor)
- NPTXR (neuronal pentraxin receptor)
- PDZD4 (PDZ domain containing 4)
- BIVM (basic, immunoglobulin-like variable motif containing)
- PPT2 (palmitoyl-protein thioesterase 2)
- NLRC3 (NLR family CARD domain containing 3)
- ATP1A3 (ATPase Na+/K+ transporting subunit alpha 3)
- CTU2 (cytosolic thiouridylase subunit 2)
- CD7 (CD7 molecule)
- BCL9L (BCL9 like)
- PPP2R2B (protein phosphatase 2 regulatory subunit Bbeta)
- DOK6 (docking protein 6)
- EBF4 (EBF transcription factor 4)
- CD226 (CD226 molecule)
- ARL4C (ARF like GTPase 4C)
- LLGL2 (LLGL scribble cell polarity complex component 2)
- SSBP3 (single stranded DNA binding protein 3)
- NCKAP1 (NCK associated protein 1)
- GAREM2 (GRB2 associated regulator of MAPK1 subtype 2)
- CD247 (CD247 molecule)
- ADAMTS10 (ADAM metallopeptidase with thrombospondin type 1 motif 10)
- SLFN12 (schlafen family member 12)
- OTUD7B (OTU deubiquitinase 7B)
- PAFAH2 (platelet activating factor acetylhydrolase 2)
- ATP10A (ATPase phospholipid transporting 10A (putative))
- RNF125 (ring finger protein 125)
- KLHDC4 (kelch domain containing 4)
- EIF5A2 (eukaryotic translation initiation factor 5A2)
